Organism: Homo sapiens
Source: ChEA3 tissue library, hematopoietic
Content: genes co-expressed with the factor in samples of this tissue

Co-expressed genes (300):
RP11-325M4.2, GPR101, RP11-571E6.1, CH17-264B6.4, CSAD, RP11-476M19.1, FAM204BP, CTD-2235C13.1, RP11-313P13.4, UGT1A8, KLRC3, BOLL, HMGB3P15, AC004911.2, AC005255.6, ACADSB, POLB, SOCS5P1, DMRTB1, FAM25C, KLHL7, JAKMIP1, GAPDHP17, CCDC182, DPRXP6,
CBR4, FAM25BP, UVSSA, ATG14, MYRFL, LMO7DN, ZYG11B, RP1-49C23.1, TGFBR3, OR52E2, RP11-321E2.8, ADHFE1, LRRC28, NFATC2, ERICH5, OFD1P12Y, DPPA5P4, GDA, ENPP6, PMS2P6, RPL7AP69, PLA2G10, C1orf52, FBXW12, AP003419.11,
FGD5P1, RARS1, PMS2CL, AC244489.1, RP11-429O2.1, DDX59, TACR2, PANO1, FLT3LG, TRAC, RND2, MTND4P30, FAM13C, NPIPA8, HUNK, PLCD3, UBE3D, CCDC38, CRTAM, PMS2P10, SAR1A, HRH4, CCDC144BP, TRPM3, AC007040.11,
DNAH2, NPM1P36, WDR97, DACT3, LAMA1, CD84, TRGC2, FAH, WDR31, SPINK1, AMD1P4, USP33, CHST6, SLC2A11, IGF2BP3, GPHRB, AK1, NPTXR, TSPAN10, OR7A5, TTC23, ZFP14, CD3D, PILRB, MAN2A1,
ARL6IP1P2, L2HGDH, SLC12A8, SCN3B, CPT1C, AKR1C4, TDRD7, ALDH8A1, OR4A40P, CTD-2114J12.1, FAM3A, GREB1, RBM22P2, GBP6, OR14I1, RP11-231P20.6, RPLP0P2, BORCS8, ETNPPL, FLG2, DSG3, HMGB1P48, MOGAT3, NPFFR1, SGCA,
AS3MT, IQANK1, BNIP3P28, SOX13, ARHGDIG, PAPOLG, TMEM130, POLD4, GGT6, TCF23, RP11-402P6.13, CEP112, ZMYM6, IRGM, RNF207, SLC29A4, ODAPH, LHFPL5, SH2D3A, APOA2, ADAM29, ACBD7, BICDL2, PARP15, RP3-422G23.4,
ZBTB3, RP1-142O9.2, WTIP, DIS3, PCDHA10, MYOM1, KCNK10, ARHGEF4, HES2, RP11-382D8.5, CCDC142, SVOP, MCMDC2, MYH7B, NXNL1, RPL6P21, RP11-175B9.3, RAB36, PTGIS, TBCAP3, RP11-617J18.1, CA14, AF011889.5, TMEM40, CCDC60,
ZNF99, SYDE2, IYD, AK7, MOBP, PCDH11Y, OTUD7B, MGP, CYP21A1P, DISP2, RGS3, AICDA, SLC47A1, DDHD1, NT5C3AP1, TRPM4, ACADL, ZNF716, FN3K, TACC2, ADGRF1, CIBAR1P2, IQCC, TFAP4, RBFOX3,
KIR3DX1, ATCAY, KCNK3, PLPP2, TSLIG3C, CELA2A, AL049794.1, PLA2G4C, CA5A, SLIRP-OT1, PGBD5, STAC2, SLC60A2, HMGB1P39, PRR27, CHST5, ADAMTS4, SSTR2, NOS1, NXN, ATP6AP1L, OTUD6A, SAMD5, SLC28A2, ELF3,
PYGM, TNNT2, LRRC56, C2orf80, DMAC2L, HFE, BCAM, PLXDC1, ATP1A2, DOCK7, RNF8, PDLIM3, GS1-124K5.2, WNT9B, RGS9, FAM133B, RPL7P38, ZNF490, ATP6V1G1, PDE4C, CTD-2568A17.1, METTL21EP, ZNF483, ZNF969P, ZIM2,
HCN1, MORN3, PROSER3, SLC30A2, LGI1, RP11-484L7.1, TMEM145, CFAP74, ITIH5, RPL17P1, FCHSD1, DNAH7, PCDHB1, CTD-2036J7.1, CLDN4, AC111200.2, RP11-809N15.3, ST8SIA5, PRODH, AC073065.3, PTPN3, CYP4F11, AC110926.4, ATP6V0D2, SLC25A45,
SHISAL2A, ZNF382, POPDC1, CELP, DBF4B, DUOX1, TAF4, RAPGEF4, DDX25, ABHD6, PIGR, SPEN, POLR3H, FTLP6, RORA, KCNH5, LRTOMT, ZNF843, RP1-296G17.3, YAF2, PRPF40A, GSTT4, MRPS31P2, RP5-961K14.2, EFCAB6

Transcription factor: PRDM6 (PR/SET domain 6)
